Organism: Homo sapiens
Source: Enrichr library GO Biological Process 2026
Set type: genes annotated to a Gene Ontology biological process
Resource: http://www.geneontology.org/

Genes (9):
CCT2, CCT3, CCT4, CCT5, CCT6A, CCT7, CCT8, DKC1, TCP1

Set: Positive Regulation of Telomerase RNA Localization to Cajal Body (GO:1904874)
